Gene list: Toll-like receptor binding
Species: Homo sapiens
Database: Harmonizome dataset GO Molecular Function Annotations 2025
Description: Interacting selectively and non-covalently with a Toll-like protein, a pattern recognition receptor that binds pattern motifs from a variety of microbial sources to initiate an innate immune response. (Gene Ontology, GO_0035325)
Link: http://amigo.geneontology.org/amigo/term/GO:0035325
Set type: molecular function
Association: gene-molecular function associations from curated gene annotations
Measurement: association by literature curation

Genes (12):
- TOLLIP (toll interacting protein)
- TLR1 (toll like receptor 1)
- MYD88 (MYD88 innate immune signal transduction adaptor)
- TLR2 (toll like receptor 2)
- S100A9 (S100 calcium binding protein A9)
- TIRAP (TIR domain containing adaptor protein)
- CD36 (CD36 molecule (CD36 blood group))
- DAB2IP (DAB2 interacting protein)
- S100A8 (S100 calcium binding protein A8)
- TLR10 (toll like receptor 10)
- UNC93B1 (unc-93B1 regulator of TLR signaling)
- TLR6 (toll like receptor 6)
